GO0007091 mitotic metaphase anaphase transition
Homo sapiens, miEAA, miRWalk GO mature

microRNAs (46):
hsa-let-7b-5p, hsa-miR-22-3p, hsa-miR-148a-3p, hsa-miR-874-3p, hsa-miR-340-5p, hsa-miR-877-5p, hsa-miR-122-5p, hsa-miR-92a-3p, hsa-miR-106b-5p, hsa-miR-135b-5p, hsa-miR-192-5p, hsa-let-7e, hsa-miR-32-5p, hsa-miR-98-5p, hsa-miR-128-3p, hsa-miR-155-5p, hsa-miR-135a-5p, hsa-miR-320a-3p, hsa-miR-182-5p, hsa-let-7e-5p, hsa-miR-34a-5p, hsa-miR-215-5p, hsa-miR-423-3p, hsa-miR-16-5p, hsa-miR-151a-3p,
hsa-miR-93-3p, hsa-miR-21-5p, hsa-miR-92a-1-5p, hsa-miR-181a-5p, hsa-miR-328-3p, hsa-miR-186-5p, hsa-miR-27a-3p, hsa-miR-25-3p, hsa-miR-149-5p, hsa-miR-744-5p, hsa-miR-615-3p, hsa-let-7a-5p, hsa-miR-339-5p, hsa-miR-210-3p, hsa-miR-124-3p, hsa-miR-29c-3p, hsa-miR-193b-3p, hsa-miR-196a-5p, hsa-miR-100-5p, hsa-miR-191-5p, hsa-miR-26b-5p
